Organism: Homo sapiens
Source: ChEA3 tissue library, hematopoietic
Content: genes co-expressed with the factor in samples of this tissue

Co-expressed genes (300):
OR51A2, OR4X1, MEMO1P4, CSAG4, SPRR4, RP11-536P16.4, OR2V2, YR211F11.2, RP1-215K18.4, AC002069.6, OR51F5P, RP11-21I4.2, RP1-154J13.3, RP11-536P16.8, RP11-31H15.2, RAB5CP2, ELSPBP1, NKX1-1, NMNAT1P5, RP11-54P19.1, IGLVVI-25-1, GCNT1P4, OR2H4P, GAST, GAS2L1P1,
CH17-118O6.4, RP11-263F14.3, GPR6, OR52J2P, OR10D1P, RPL5P21, CCT8L2, RP11-402P6.3, RP11-402P6.4, FOXN3P1, OR2L3, SPMAP2, OSBPL9P4, CTC-320C6.1, UBE2MP1, SRD5A3P1, KLHL38, DUXAP6, AC097463.1, PRAMEF8, NEUROD6, ZNF402P, RFPL4AP1, APCS, ASS1P7,
COX6B1P6, BCL9P1, AC004945.1, MROH2B, SNCB, RP11-1379J22.7, CGB3, RP11-521C20.1, AC018641.7, IL22RA1, ELOA3BP, OR2J2, RP11-598O8.1, RP11-129B9.2, RP11-146E13.5, OR51F4P, ADAM24P, GPR15LG, FAM187B, OR6V1, RP11-707E21.1, RP11-1H8.6, AKR1B10P1, ZNF733P, AC024082.3,
HSD3BP5, HAO2, OPN4, RP11-462H3.2, LA16C-60H5.7, OR2L5, BARHL1, RP11-432M8.14, ASB9P1, ZNF859P, UGT2B10, OR7E155P, TUBA3E, RP4-808O4.2, PPP1R26P4, ATOH1, RP1-153P14.3, RP11-959F10.4, FGF20, SNX18P1Y, NPM1P14, VN1R68P, RP11-49I11.2, RP5-1158E12.2, MTCO2P6,
RP11-719N22.1, RBMXL3, RP11-493G17.4, OR11G2, OSBPL9P3, GREP1, ARHGAP23P1, RP11-983G14.5, TCP10L2, RP11-444B24.2, RCN1P1, RP11-497J7.1, RP11-74D3.2, SLC25A2, RP11-566K19.11, PRSS54, HS6ST1P1, ZSCAN12P1, ZNF285CP, OR13C4, KRT18P58, RNASEH1P2, PPM1AP1, AC013268.3, OTOL1,
DGAT2L6, KRT8P11, KNCN, P2RX2, NMNAT1P4, IGLV3-26, OR51T1, RP11-390F10.3, SMPD4P2, OR4C45, CTB-60B18.10, OR52B4, TBC1D21, VN1R79P, PPP1R1AP2, PCDHB7, CTB-50L17.2, RP5-837I24.1, RP11-382N13.3, MTAPP1, RP11-136C24.3, FTH1P11, CFHR4, FEZF1, OR8G5,
OR9Q2, AWAT1, CIMIP1, PRAMEF12, SPATA31A6, OR51G2, RP11-399D15.1, SCGB2A1, SLC13A2, SCN10A, OR2L2, RP11-289A15.1, SPATA31D1, OR2L1P, TRPM5, SP3P, RP11-496I2.5, DNAJB3P, AC226119.4, UST, OR1M1, EPCAM, RP11-304C16.2, OR13D2P, KCNA10,
RP11-748H22.2, HMGN1P36, MMP20, RBMX, RP11-166J5.1, RNF112, VN1R20P, RP11-551G24.3, OR2T35, TBC1D3JP, TUBA3GP, RP5-875O13.6, NCAPH, C17orf78, GCSHP2, DPP9, AC000095.9, OR4V1P, SDR16C5, RP11-674I16.1, LIN28AP1, GRPEL2P3, RP11-431K24.2, ZBTB12BP, ASAH2,
CYP2D7, C19orf48P, RP13-39P12.2, KRT6C, CT476828.21, CT476828.5, RP11-107P7.6, FAM90A17, USP17L1, FRG2LP, ACE2, PRAC2, RP11-255I10.1, VN2R17P, RP1-203P18.1, MUC20P1, AC004066.2, KCNJ4, UMOD, RHBDF1P1, ST13P21, SLC25A47, OR4A40P, KLF17P1, MYOC,
IGHV1OR21-1, ALG1L8P, CHRNA4, SLC22A13, PADI6, GMNC, AC092573.2, ACTN2, RP11-120I21.3, OR3A2, BIN2P2, FOLR1, SMIM2, AC004386.4, THSD7B, SOWAHB, RP1-106C24.1, PRAMEF25, RP11-651J20.1, C3P1, OR11H13P, CCT5P1, FOXA2, RP1-142F18.2, PHB1P1,
PLEKHB1, CTD-2265D6.2, AC090945.1, OR51D1, CMYA5, FCRLB, CICP9, H1-8, SLC35G6, AC084121.17, ZNF962P, ABCG4, VHLL, SPATA31E3P, OR8T1P, SLC2A3P2, MARK2P10, PROP1, RABGGTB, ZBED1P1, HOMER2P2, DAB1, AC091493.1, SUFU, RAB5CP1,
CFAP77, ABCB10P3, CALB1, SLC6A6P1, RP5-1136G2.1, GOLGA6L2, SLC6A10P, RP11-402P6.13, KRT85, NOC2LP1, SPRR1B, SCAND3, VN1R78P, PANX3, RP11-488L18.1, ZAR1L, SNHG32, OR52B2, MYOCD, HSPA8P6, VN1R21P, SALL1P1, RP11-562I5.1, BNC1, GAPDHP38

Transcription factor: PRMT3 (protein arginine methyltransferase 3)
